Maple Syrup Urine Disease
Rattus norvegicus, PathWhiz, Enrichment Map gene sets

Identifier: PW000064
Note: members projected from human orthologs

Genes (26):
- Bckdhb (branched chain keto acid dehydrogenase E1 subunit beta)
- Auh (AU RNA binding methylglutaconyl-CoA hydratase)
- Aldh6a1 (aldehyde dehydrogenase 6 family, member A1)
- Acads (acyl-CoA dehydrogenase short chain)
- Aldh2 (aldehyde dehydrogenase 2 family member)
- Acadsb (acyl-CoA dehydrogenase, short/branched chain)
- Acaa2 (acetyl-CoA acyltransferase 2)
- Ivd (isovaleryl-CoA dehydrogenase)
- Dbt (dihydrolipoamide branched chain transacylase E2)
- Hmgcs2 (3-hydroxy-3-methylglutaryl-CoA synthase 2)
- Bcat1 (branched chain amino acid transaminase 1)
- Dld (dihydrolipoamide dehydrogenase)
- Hsd17b10 (hydroxysteroid (17-beta) dehydrogenase 10)
- Acadm (acyl-CoA dehydrogenase medium chain)
- Pccb (propionyl-CoA carboxylase subunit beta)
- Aox1 (aldehyde oxidase 1)
- Mccc2 (methylcrotonyl-CoA carboxylase subunit 2)
- Hibadh (3-hydroxyisobutyrate dehydrogenase)
- Mccc1 (methylcrotonyl-CoA carboxylase subunit 1)
- Abat (4-aminobutyrate aminotransferase)
- Bckdha (branched chain keto acid dehydrogenase E1 subunit alpha)
- Hmgcl (3-hydroxy-3-methylglutaryl-CoA lyase)
- Echs1 (enoyl-CoA hydratase, short chain 1)
- Oxct1 (3-oxoacid CoA transferase 1)
- Hibch (3-hydroxyisobutyryl-CoA hydrolase)
- Acat1 (acetyl-CoA acetyltransferase 1)
